Organism: Homo sapiens
Source: miEAA, miRTarBase mature

microRNAs (8):
hsa-miR-300, hsa-miR-548p, hsa-miR-203b-3p, hsa-miR-3613-3p, hsa-miR-381-3p, hsa-miR-487b-5p, hsa-miR-487a-5p, hsa-miR-7158-3p

microRNA set: SLC36A4
